Oncidium hybrid cultivar: curated Gene Ontology annotations
Source: UniProt-GOA
Evidence codes: ISS sequence or structural similarity

chloroplast (cellular component, GO:0009507)
- PDS (15-cis-phytoene desaturase, chloroplastic/chromoplastic): located in, ISS

chromoplast (cellular component, GO:0009509)
- PDS: located in, ISS

membrane (cellular component, GO:0016020)
- PDS: located in, ISS

carotene biosynthetic process (biological process, GO:0016120)
- PDS: involved in, ISS

protein homotetramerization (biological process, GO:0051289)
- PDS: involved in, ISS

FAD binding (molecular function, GO:0071949)
- PDS: enables, ISS

phytoene dehydrogenase activity (molecular function, GO:0016166)
- PDS: enables, ISS
